Gene signatures from one study (part 1 of 2)
Organism: Homo sapiens
Source: MSigDB 2026.2.Hs, chemical and genetic perturbations
Publication: Blanco-Melo D et al., PMID 32416070
Datasets: GSE147507, GSE56192

Analysis of the transcriptional response to SARS-CoV-2 compared with other respiratory viruses, including MERS-CoV, SARS-CoV-1 (SARS), human parainfluenza virus 3 (HPIV3), respiratory syncytial virus (RSV), and IAV.

BLANCO_MELO_BETA_INTERFERON_TREATED_BRONCHIAL_EPITHELIAL_CELLS_DN
Genes down-regulated on treatment of normal human bronchial epithelial cells with beta interferon (hIFNB treatment 100u/ml, 4-12hrs). Source: Table S2. Differential Gene Expression Analysis of Experiments Performed in NHBE Cells, Related to Figure 2. log2(FC)<-1, padj<0.05.
216 genes: CEBPA-DT, PRR15L, TRIM45, IFITM10, VGLL1, MZF1, KRT16, CBX2, LRRC45, CEACAM5, DBP, SULT2B1, DDX12P, SCNN1B, NCCRP1, AATBC, RASL11B, ADAMTSL4, SMO, FOXRED2, KLK13, RAPGEFL1, SLC43A2, FBF1, BNIPL, TMEM45B, GDPD3, LINC01559, PGLYRP4, MUC21, HROB, ATP12A, RHCG, PRSS27, RBBP8NL, AIF1L, IGFL1, ARHGAP33, IRAG2, SH3BP5-AS1, SIX5, CXXC5, NGEF, TJP3, MAB21L4, ZNF467, NOXA1, KMT5C, NECTIN4, PPFIBP2, TGFB3, KLK7, ANKRD22, SPRR1A, CAPN14, MUTYH, SERF2, CALB1, S100A12, RPTN, SLC25A27, HES5, SOX6, SERPINB3, SLPI, SPRR3, EPHB3, TENT5B, FAM238C, IDI2-AS1, FZD2, KCP, COQ8A, PADI1, ZNF862, TEDC1, LY6D, PLA2G4F, CARD14, ANKRD35, GRHL3, DDX12B, KLK11, C15orf62, ARHGEF4, SYTL1, TMEM86A, WDR62, ANO8, JMJD7, NBEAL2, FAM117A, CSTA, ZNF692, MIR1915HG, ZNF608, LUARIS, CNFN, ENSG00000205890, RASAL1, TEDC2, ALDH3B2, TCN1, SPINK7, PLA2G4E, MVK, ADM5, CHTF18, S100A7, ITGB7, WDR90, VWF, HYAL1, DHRS9, PRICKLE2, EME1, PLXNB3, EFS, PLA2G6, FAM25A, FAM86B3P, E2F8, CRCT1, E2F1, KRT78, IVL, EVPL, SBSN, LYPD3, RFX2, HPGD, GSEC, HEY1, TBC1D8, EPHA4, OSR1, VAV3, MYZAP, LURAP1L, RHOV, KLK12, EPB41L3, CRABP2, CWH43, VSIG10L, UNC13D, C21orf58, PPP1R3C, RAP1GAP, PLBD1, RCOR2, A2ML1, TMPRSS13, GUCY1A1, CEP68, CTSV, TMEM184A, LYNX1, DDX11, PLEKHH3, EFNA3, EPN3, LMCD1, CES3, RMI2, DEGS2, ECM1, CCDC88B, SPRR1B, CLCA4, SLC37A2, KALRN, HOPX, HERC2P2, PALMD, ATP6V1E2, MEIS1, LRRC20, KLK8, AQP3, PHLDB3, MIR600HG, THAP8, FAM86C1P, KLK10, CEBPA, KIFC2, RARB, CYSRT1, EFNA4, ZSCAN31, CSTB, PLLP, S100A9, LCE3D, ANPEP, ANXA9, PRRT3-AS1, DGAT2, CASTOR1, CCDC78, RHOBTB1, CALML5, BICDL2, H19, S100A8, SYT8, NLRX1, RNF208, ABHD14A, CNKSR3, KRT24, SPINK5, CEP131, TUBAL3, EPHX3

BLANCO_MELO_BETA_INTERFERON_TREATED_BRONCHIAL_EPITHELIAL_CELLS_UP
Genes up-regulated on treatment of normal human bronchial epithelial cells with beta interferon (hIFNB treatment 100u/ml, 4-12hrs). Source: Table S2. Differential Gene Expression Analysis of Experiments Performed in NHBE Cells, Related to Figure 2. log2(FC)>1, padj<0.05.
378 genes: ABCA1, ACE2, ADA2, ADAMTS1, ADAMTS6, ADAR, ADRB2, AIDA, AIM2, ANGPTL4, ANKRD1, ANKRD12, ANTXR2, APOBEC3A, APOBEC3F, APOBEC3G, APOD, APOL2, APOL6, ARHGAP29, ARK2N, ARL14, ARL5B, ATP10A, ATP13A3, ATP6V0A4, AXL, B3GNT7, B4GALNT2, BACH1, BATF2, BCL2A1, BEND3P3, BIRC2, BIRC3, BLZF1, BMAL2, BMP2, BMPR2, BPGM, BTC, C17orf67, C1R, C1S, C3, C3orf52, C6orf62, CAB39, CADPS2, CARINH, CASP7, CCNA1, CCNG2, CD274, CDCP1, CDK17, CEMIP2, CFLAR, CLDN1, CLDN16, CMTR1, CNP, CNTN3, CORO2B, CPEB2, CREB5, CSF1, CSF2, CSGALNACT2, CSRNP1, CTSO, CTSS, CXCL2, CXCL3, CXCL8, CYFIP2, CYP27B1, CYP2J2, DAPP1, DCLRE1C, DCP1A, DDX3X, DDX60L, DHX58, DRAM1, DTX3L, DUSP1, DUSP2, DUSP4, EDIL3, EDN1, EDNRA, EHD4, EIF2AK2, EIF5, ELK4, ELOVL7, ENPP4, ERAP2, ERG, ESM1, ETS1, EXOC3L1, FAS, FEM1C, FERMT1, FGF5, FMR1, FOXN2, FSD1L, FST, FYB1, G0S2, GALM, GBP1, GBP2, GBP3, GBP5, GCNT4, GDF15, GLRX, GNAT2, GNB4, GPAT3, GPR180, GSDMD, H3-5, HAS2, HBEGF, HCAR2, HCAR3, HELZ2, HEPHL1, HIPK3, HS3ST2, HSD11B1, HSH2D, HYCC2, IDO1, IFI16, IFIH1, IFIT1, IFIT2, IFIT3, IFIT5, IGFBP3, IL13RA2, IL15, IL15RA, IL16, IL1A, IL1R2, IL23A, IL24, IL6, IL6ST, IL7R, INHBA, IRF1, IRF2, IRF9, ITGA1, ITGA2, KCNQ3, KCTD12, KDM7A, KDM7A-DT, KIAA0040, KLF6, KRT34, KRT75, KRT8, LAP3, LCP1, LEPR, LINC-PINT, LMF1, LMO2, LNPEP, LRATD2, LRRC3, LYSMD2, MAFF, MALT1, MAN1A1, MATN2, MCTP1, MED13, MIR614, MLKL, MMP13, MMP3, MOB3C, MSX1, MUC16, MX1, MYD88, N4BP1, NAV3, NCALD, NCOA7, NECTIN3, NFE2L3, NFKBIZ, NIPAL1, NKX3-1, NLRC5, NMI, NMNAT2, NOCT, NPC1, NRCAM, NRG1, NT5C3A, NT5E, NUDCD1, OAS3, OGFR, OSMR, PABIR3, PAMR1, PANX1, PARP12, PARP9, PCGF5, PDCD1LG2, PDK4, PDZD2, PGM2L1, PHF11, PHLDA1, PLAAT4, PLAT, PLAUR, PLD5, PLEKHA4, PLSCR1, PMAIP1, PML, PNPT1, PODXL, PPP2R2B, PSG5, PSORS1C3, PTAFR, PTGS2, PTK2B, PTPRE, QKI, RAB8B, RAPH1, RASA2, RASGRP3, RASSF8, RBM43, RDUR, REC8, RELB, RELL1, REPS2, RGMB, RICTOR, RIF1, RIGI, RIMS2, RNASE7, RNF19B, RO60, ROCK2, RP2, RPLP0P2, RPPH1, RTP4, SAMD8, SAMD9, SAMD9L, SAMHD1, SCG5, SDC4, SDK1, SEC24A, SEMA7A, SERPINB9, SGMS2, SHC4, SHFL, SIRPB2, SKIL, SLC10A6, SLC16A4, SLC25A28, SLC2A12, SLC39A10, SLC41A2, SLC7A11, SLFN11, SLFN5, SMG1P1, SMG1P3, SMURF2, SNORA3A, SNORD17, SOCS1, SOCS3, SOD2, SOWAHC, SP100, SP110, SP140L, SPOCD1, SPRY2, SPSB1, SREK1IP1, STARD4, STARD5, STAT2, STAT5A, STBD1, STK17A, SYNJ2, SYT12, TAGAP, TAP1, TAP2, TDRD7, TENT5A, TFRC, TGFA, TGM2, THBS1, THEMIS2, TLR2, TMEM106A, TMEM140, TMEM158, TMEM217, TMEM229B, TMEM47, TMEM62, TNFAIP3, TNFRSF10A, TNFSF10, TNFSF15, TOR1AIP1, TRAF3IP3, TRANK1, TRIM14, TRIM21, TRIM25, TRIM38, TRIM5, TRIM56, TRIML2, TRPV3, TXNRD1, UBA7, UBASH3B, UBXN2A, UCA1, UGDH, USP12, USP18, VEGFC, WFDC2, WIPF1, WNT10A, WNT9A, XAF1, XRN1, ZBED6, ZBP1, ZC3H12C, ZCCHC2, ZMYND15, ZNF107, ZNF800, ZNFX1, ZPLD1

BLANCO_MELO_BRONCHIAL_EPITHELIAL_CELLS_INFLUENZA_A_DEL_NS1_INFECTION_DN
Genes down-regulated on infection of normal human bronchial epithelial cells by mutant Influenza A lacking its antiviral antagonist (IAV_NS1) (MOI: 3, 12hpi) Source: Table S2. Differential Gene Expression Analysis of Experiments Performed in NHBE Cells, Related to Figure 2. log2(FC)<-1, padj<0.05.
187 genes: TOP2A, ZNF324B, CEBPA-DT, KIF11, RAD51, TRAIP, MAP3K12, CENPF, KIF15, MIPEPP3, TEDC2, NUF2, FEN1, MND1, UBE2T, MCM2, MSTO2P, ORC1, RAD54L, CDCA5, UHRF1, KNL1, HMMR, CDC6, ZWINT, CLSPN, PRR11, ZNF608, KIF18B, TTK, PLK4, CBX2, CDKN3, IDI2-AS1, SPC25, OSBPL7, TCF19, TUBAL3, SKA3, WDHD1, CHTF18, TACC3, SKA1, CDC25C, RHNO1, PSRC1, ZSCAN31, SLC46A1, KIF2C, SGO1, HASPIN, JRK, HJURP, VAV3, ANLN, FANCB, CDCA7, DEPDC1B, FAM111B, SUV39H1, CIT, KIF24, MEX3A, TROAP, LURAP1L, FANCG, NEIL3, PHGDH, MYBL2, GPATCH11, E2F8, SLC68A1, SHCBP1, FOXA2, SPAG5, PKMYT1, RRM2, SLITRK6, EXO1, FANCI, ZNF395, PGPEP1, UCN2, SNHG4, CENPM, CDC25A, HROB, RFXAP, RARB, NEXN, NSD2, ZNF714, MCM4, TRIM45, NCAPG2, BUB1B, LINC00847, TMCC2, DTL, ZNF782, PADI1, ZNF90, CAMK1, CCDC34, ERCC6L, GINS2, KANK2, MCM7, WDR62, EPN3, PLK1, CDCA3, PER2, DDX12P, NCAPH, PTTG1, LMNB1, ATAD5, CCDC18, BRCA1, GOLGA2P5, CENPO, BLM, MIR503HG, KIF20A, XRCC2, DDX11, CENPE, IRAG2, DHFR, LUARIS, PCLAF, TFAP4, UBE2C, E2F1, MCM10, OIP5, BIRC5, PRR15L, ASF1B, KIFC1, PIK3C2B, PRC1, ZNF331, PRIM1, UPK3B, FAM161A, CEP55, RBBP8NL, BAIAP2-DT, EME1, CASTOR1, DIAPH3, CENPI, CCNA2, KIF4A, NEK2, NUSAP1, TEF, AURKA, CES3, CDCA2, CDCA8, ZNF248, GINS4, S1PR5, WDR76, CDT1, NCAPG, KIF14, FOXM1, FADS1, CDC45, PADI3, RBL1, AURKB, GCNT3, PIMREG, MTFR2, PPARGC1B, TK1, CCNB2, ARPIN, THBD, HILPDA, CDC7, SFXN2

BLANCO_MELO_BRONCHIAL_EPITHELIAL_CELLS_INFLUENZA_A_DEL_NS1_INFECTION_UP
Genes up-regulated on infection of normal human bronchial epithelial cells by mutant Influenza A lacking its antiviral antagonist (IAV_NS1) (MOI: 3, 12hpi) Source: Table S2. Differential Gene Expression Analysis of Experiments Performed in NHBE Cells, Related to Figure 2. log2(FC)>1, padj<0.05.
644 genes: ABCD1, ABHD17B, ACE2, ACHE, ACTL10, ACTN2, ADAM8, ADAMTS15, ADAMTS4, ADAR, ADCY4, ADM, ADPRM, AIM2, AKAP7, ALAS1, ANGPTL2, ANGPTL4, ANKK1, ANTXR2, APOBEC3A, APOBEC3B, APOBEC3F, APOBEC3G, APOL1, APOL2, APOL3, APOL6, ARC, ARHGAP25, ARID5A, ARL14, ARRDC3, ARSI, ATP10A, ATP5F1E, AVIL, AZI2, AZIN2, B2M, B3GALNT1, B3GNT2, B3GNT7, BAIAP3, BATF2, BBC3, BCL2A1, BCL2L11, BCL2L13, BCL2L14, BCL3, BIRC2, BMF, BMP4, BPGM, BST2, BTC, BTN3A1, BTN3A2, BTN3A3, C11orf96, C17orf67, C1QTNF1, C1R, C1S, C2CD4A, C2orf66, C3, C3AR1, C6orf62, CAB39, CACHD1, CALCRL, CALHM5, CARD16, CARD17P, CARD8-AS1, CARINH, CASP1, CASP10, CASP7, CAVIN2, CBR3, CBR3-AS1, CBX4, CCDC9, CCL22, CCNA1, CCNL1, CCT6A2P, CD38, CD40, CD83, CDC42EP3, CDC42EP4, CDK17, CDKN1C, CDKN2C, CEACAM1, CEBPB, CERS3, CFAP45, CFLAR, CGAS, CHAC1, CIMAP1B, CITED2, CLCA3P, CLCF1, CLDN16, CLIC2, CLIC4, CLUHP3, CMPK2, CMTR1, CNP, CORO6, CPEB3, CRISPLD2, CSF1, CSF3, CSRNP1, CSRNP2, CXCL10, CXCL16, CXCL2, CXCL3, CXCL5, CXorf38, CYLD, CYP2J2, DAPP1, DCLRE1C, DDX3X, DDX60L, DENND3, DEPDC7, DEPP1, DHX58, DISP3, DLC1, DLX2, DLX3, DLX5, DMRTA2, DNAJA1, DPP4, DTX3L, DUSP1, DUSP2, DUSP5, DUSP8, EDARADD, EDN1, EDN2, EDNRA, EFNA1, EGFLAM, EHD4, EIF2AK2, ELF1, ELK4, EMC9, ENC1, EPB41L4A-DT, EPGN, EPHB3, EPSTI1, ERAP2, ERG, ETS2, ETV7, EXOC3L1, FA2H, FAM222A, FAM43A, FAM53C, FAM76B, FAP, FAS, FBXO6, FGF2, FGF5, FHL3, FIBIN, FLT3LG, FMR1, FSD1L, FSIP1, FUT2, FUT4, FYB1, FZD5, FZD7, FZD8, GALM, GATA3, GATA6, GBP1, GBP2, GBP3, GCA, GCH1, GEM, GLCCI1, GLRX, GNA13, GNB4, GPBP1, GPR180, GPR37, GRAMD2B, GRB10, GRIP2, GSAP, GSDMD, GTPBP1, H2AC25, H2BC11, H3C10, H3C4, HAP1, HAPLN3, HBEGF, HCAR2, HCAR3, HDX, HELZ2, HERC5, HERC6, HES4, HES6, HEXD, HIP1R, HLA-A, HLA-B, HLA-C, HLA-DOB, HLA-E, HLA-F, HLA-H, HLA-L, HNRNPLL, HS3ST1, HSD11B2, HSD17B7P2, HSH2D, HSPA1B, HSPA2, HSPA6, HSPB8, ICAM1, ICOSLG, ID2, ID4, IER2, IFI16, IFI27, IFI30, IFI35, IFI44, IFI44L, IFI6, IFIH1, IFIT1, IFIT2, IFIT3, IFIT5, IFITM1, IFITM2, IFITM3, IFNL4, IFRD1, IGFBP3, IKBKE, IL10RA, IL12A, IL15, IL15RA, IL16, IL1A, IL1B, IL1R2, IL22RA1, IL23A, IL36G, IL7, ILDR1, IMPA1, ING1, IRAK2, IRF1, IRF2, IRF6, IRF7, IRF9, IRX5, ITIH4, JUN, JUNB, KALRN, KBTBD7, KBTBD8, KCNJ15, KCNK5, KCNQ4, KCNS3, KDM7A-DT, KIAA0040, KLF10, KLF2, KLF4, KLF9, KLHDC7B, KRT34, KRT6B, KRT75, LAMA2, LAP3, LGALS3BP, LGALS9, LGMN, LIF, LIN52, LINC02591, LINS1, LMO2, LY6E, LYN, LYPLA1, LYSMD2, MAFA, MAFF, MAP3K11, MAP3K14, MARCHF3, MARCKSL1, MASTL, MCUB, MEF2C, METRNL, MIR155HG, MLKL, MMP13, MOB3C, MORC3, MRGPRX3, MSX2, MTMR11, MUC15, MUC16, MX1, MX2, MXD1, MYD88, N4BP1, NCF2, NCOA7, NECTIN3, NEFM, NEURL3, NFATC1, NFE2L3, NFKB1, NFKB2, NFKBIA, NFKBID, NLRC5, NMI, NOD1, NOD2, NPR1, NT5C3A, NUAK2, NUB1, NUDCD1, NXT2, OAS1, OAS2, OAS3, OASL, OGFR, OLR1, OPTN, OSR2, OVOL1, PABIR3, PALM, PAMR1, PANX1, PAOX, PARP10, PARP12, PARP14, PARP8, PARP9, PDCD1LG2, PDE4B, PGLYRP4, PGM2L1, PHACTR4, PHF11, PI4K2B, PIK3AP1, PIK3R3, PKIB, PLAAT2, PLAAT4, PLAT, PLAUR, PLEKHA7, PLEKHF1, PLEKHF2, PLEKHG6, PLEKHO2, PLSCR1, PLSCR4, PML, PNP, PNPT1, PNRC1, POU3F1, PPM1J, PPM1K, PPP1R3B, PRDM8, PRICKLE1, PRICKLE4, PRKD2, PRMT2IP, PRR15, PSMB10, PSMB8, PSMB8-AS1, PSMB9, PSME2, PSORS1C3, PTGER2, PTGS1, RAB8B, RABGAP1L, RAD9A, RASEF, RASGEF1B, RASGRP3, RASL11B, RASSF10, RASSF5, RBCK1, RBM11, RBM43, RCAN1, RDH10, RDUR, REC8, RELL1, RET, RGMB, RGMB-AS1, RGS16, RHEBL1, RHOB, RICTOR, RIGI, RIMS2, RIPK1, RIPK2, RIPK3, RND1, RNF114, RNF122, RNF152, RNF19B, RNF213, RNF223, RNF39, RP2, RSAD2, RTKN2, RTP4, SAMD9L, SAMHD1, SBNO2, SCN3A, SCO2, SECTM1, SEMA7A, SENCR, SEPTIN4, SERPINB9, SGK1, SHFL, SHISA2, SIDT1, SIRPB2, SIRT1, SIX1, SLC12A7, SLC15A3, SLC16A4, SLC25A25, SLC25A28, SLC25A30, SLC2A12, SLC35E4, SLC39A8, SLC41A2, SLC44A4, SLC45A4, SLC52A3, SLC5A1, SLC6A12, SLC71A1, SLC8A2, SLC8B1, SLCO4A1, SLFN12, SMARCA5, SMOX, SNAI1, SNPH, SOCS1, SOCS2, SOCS3, SOWAHB, SOX13, SOX21, SOX9, SP100, SP110, SP140L, SP6, SP8, SPRED3, SPRY2, SPSB1, ST7-AS1, STARD5, STAT1, STAT2, STAT5A, STOML1, STX11, SUSD4, SWT1, SYNM, SYNPO2, TAGAP, TAP1, TAP2, TAPBP, TBX3, TDRD7, TENT2, TENT4B, TEP1, TESK2, TEX14, TGIF1, TGM2, TGM5, THAP3, THAP9-AS1, THEMIS2, THSD1, TICAM1, TINF2, TIPARP, TIPE3, TLE4, TLR2, TLR3, TMEM106A, TMEM140, TMEM171, TMEM229B, TMEM62, TNFAIP8, TNFRSF9, TNFSF10, TNFSF13, TNFSF13B, TNFSF9, TNIP1, TPRN, TRANK1, TREX1, TRIB1, TRIB2, TRIM14, TRIM21, TRIM22, TRIM25, TRIM26, TRIM36, TRIM38, TRIM5, TRIM56, TRIM69, TTC38, TTC39B, TTLL11, TYMP, TYW1B, UBA7, UBE2L6, ULBP1, UNC93B1, USF1, USP18, USP43, VAMP1, VASN, VEGFC, VEZF1, VLDLR, WARS1, WHAMM, WHR1, WNT4, WTAP, XAF1, XBP1, XDH, ZBP1, ZBTB42, ZC3H12A, ZCCHC2, ZFP36, ZFYVE26, ZMYND15, ZNF107, ZNF136, ZNF267, ZNF296, ZNF44, ZNF442, ZNF461, ZNF503, ZNF79, ZNF799, ZNF844, ZNFX1, ZNRF2

BLANCO_MELO_BRONCHIAL_EPITHELIAL_CELLS_INFLUENZA_A_INFECTION_DN
Genes down-regulated oninfection of normal human bronchial epithelial cells by Influenza A (MOI: 3, 12hpi) Source: Table S2. Differential Gene Expression Analysis of Experiments Performed in NHBE Cells, Related to Figure 2. log2(FC)<-1, padj<0.05.
81 genes: AATBC, ACBD4, ADIRF, AIF1L, ANKRD23, ANKRD9, ANPEP, ANXA9, ARHGAP40, ATG16L2, ATP6V0E2, B3GNT8, BSPRY, C10orf95, C15orf61, CALB1, CAPS, CASTOR1, CCDC34, CCDC74A, CCDC88B, CDC45, CFAP184, COMTD1, CRIP1, CTU1, CYSRT1, DHRS9, E2F1, ECM1, ELF3, EMP2, FAM111B, GABRP, GCHFR, GRHL3, HYAL1, IDI2-AS1, JUND, LGALS7B, LIMD2, LMTK3, MND1, MUC20, NICOL1, NOXA1, NUDT3, NUDT8, OSR1, PADI1, PAQR8, PCLAF, PDF, PPP1R14A, PRR7, RAB5IF, RBBP8NL, RBP1, RCOR2, RDH14, RECQL4, RHPN1, RPL39, SLC25A29, SMIM5, SNCG, TBX1, TEDC2, TGFBR3L, TJP3, TM7SF2, TMEM125, TMEM160, TMPRSS2, TPGS1, UBE2S, UPK2, UPK3B, VSIG2, YPEL3, ZNF524

BLANCO_MELO_BRONCHIAL_EPITHELIAL_CELLS_INFLUENZA_A_INFECTION_UP
Genes up-regulated oninfection of normal human bronchial epithelial cells by Influenza A (MOI: 3, 12hpi) Source: Table S2. Differential Gene Expression Analysis of Experiments Performed in NHBE Cells, Related to Figure 2. log2(FC)>1, padj<0.05.
137 genes: AOC2, ARL5B, ARRDC3, ASXL2, ATP5F1E, BATF2, BEND3P3, BICC1, BIRC3, C1S, CCL5, CD109, CD83, CDYL2, CLDN16, COL6A1, CRYBG3, CSF1, CXCL10, CXCL11, DDI2, DDIT3, DHX58, DPP4, DTX3L, EDIL3, EGFR, EIF2AK2, EPSTI1, ERN1, ETV3, EXOC6B, FSD1L, GBP1, GTF3C4, GULP1, H2BC8, HACD2, HELZ2, HEPHL1, HERC5, HERC6, HLA-F, HSPA6, ICAM1, ID2, IFI35, IGF2R, IL6, IL7R, IPO11, IRF9, ITGA7, ITGAV, ITPR1, KBTBD8, KIF17, LIFR, LIMCH1, LINC01089, LNPEP, MACF1, MAFB, MAN1A2, MAN2A1, MAPK8IP2, MED13, MIB1, NBEAL1, NEU3, NIPAL1, NLRC5, NOMO2, NOMO3, NR1D1, NR1D2, OLFM2, PARP9, PLAT, POSTN, PTGS1, PTX3, PWWP3B, PYGM, RAD54L2, RALGAPA2, RESF1, RGS16, RNASE7, ROCK2, SAMHD1, SDK1, SEC24A, SEL1L, SERPINB10, SERPINB4, SHISAL1, SIRPB1, SLC30A1, SLC5A3, SLFN5, SMG1P1, SPMIP1, TAP1, TFRC, THBS1, TLN2, TMEM140, TMEM47, TNF, TNFAIP3, TRAF1, TRANK1, TRIM25, TTBK2, UBXN7, UGDH, ULBP1, USP18, VWA7, WFDC2, XAF1, XIST, ZBED6, ZBTB10, ZBTB21, ZKSCAN1, ZKSCAN8, ZNF441, ZNF551, ZNF674-AS1, ZNF699, ZNF736, ZNF778, ZNF844, ZNFX1, ZPLD1

BLANCO_MELO_COVID19_BRONCHIAL_EPITHELIAL_CELLS_SARS_COV_2_INFECTION_DN
 Source: Table S2. Differential Gene Expression Analysis of Experiments Performed in NHBE Cells, Related to Figure 2. log2(FC)<-0.58, padj<0.05.
59 genes: KRT15, GPNMB, THBD, NANOS1, NID1, VTCN1, DBP, CREG2, EPHA4, PTPRZ1, PADI3, MIR221, CYP2B7P, STON1, IFITM10, MAF, SPTLC3, IRF2BPL, TCN1, BLNK, CENPA, EFCAB7, ZNF488, SYTL5, SOX6, PPARGC1A, PCDH7, SELENOP, MYLK, CYP4F3, LINC03219, SEMA3E, CD86, RAB15, PDE5A, PROS1, RAB30, EXTL2, ALDH3A1, LY6D, OLFML2A, IRAG2, TSC22D3, MXRA5, PDK4, FGF1, CDH10, MAP7D2, BBOX1, PBX1, CXCL14, HSD17B3, ATG9B, RBM20, TMT1A, VAV3, GULP1, TFCP2L1, MN1

BLANCO_MELO_COVID19_BRONCHIAL_EPITHELIAL_CELLS_SARS_COV_2_INFECTION_UP
Genes up-regulated on infection of normal human bronchial epithelial cells by SARS-CoV-2 (MOI: 2, 24hpi) Source: Table S2. Differential Gene Expression Analysis of Experiments Performed in NHBE Cells, Related to Figure 2. log2(FC)>0.58, padj<0.05.
144 genes: DUSP4, TNFAIP2, TNIP1, IKBKE, EDN1, ZBED2, TRIML2, IL1B, OAS2, G0S2, NFKB2, IFITM3, BST2, SAA2, HBEGF, TUBA1C, SOCS3, TCIM, IER3, PLSCR1, MYEOV, HELZ2, NFKBIA, COXFA4L3, EHD1, IL7R, INHBA, LGALS9, STC1, FEZ1, ITGB3, IRF7, CFB, PLAT, IRAK3, CYP27B1, SAMHD1, TMEM171, ADAM8, C1QTNF1, CDC42EP2, NRCAM, CXCL2, CXCL8, OAS1, PI3, CHST2, NFKBIZ, SGPP2, SOD2, PLAUR, IL36G, SERPINB1, FAM167A, S100P, IRF9, EPSTI1, S100A9, SLC6A14, BPGM, ADRB2, WFDC21P, TRIM47, MMP13, CXCL6, BIRC3, VNN3P, STAT5A, PDZK1IP1, OTUB2, PARP9, LINC03040, TGM2, SLC25A37, KRT24, TGM1, MRGPRX3, SPRR2A, COL8A1, SPRY4, CORO1A, MUC21, RHOV, KRT6B, CSGALNACT1, BCL3, CRCT1, IFITM1, CXCL5, KRT75, TNFSF14, RND1, GBP5, CCL20, RHCG, OSBP2, S100A8, LIF, CSF2, HCAR3, C1R, CSF3, IL6, PRSS3, RHOF, TUBB3, C3, IL32, POU2F2, S100A7, P2RY6, VNN1, S100A12, MAFF, CXCL1, IRAK2, PRDM1, BMP2, IFI35, EFNA1, LTB, IFI44, TNF, HEPHL1, ICAM1, PDGFB, IFIH1, RELB, OAS3, XDH, C1S, ZC3H12A, MAP3K8, MMP1, TNFAIP3, PGLYRP4, NEDD9, SPRR2E, SPRR2D, SPRR1A, PARP12, ZP3, DRAM1, TLCD1

BLANCO_MELO_COVID19_SARS_COV_2_INFECTION_A594_ACE2_EXPRESSING_CELLS_DN
Genes down-regulated in SARS-CoV-2 infection (ACE2 expressing A549 cells, MOI: 2, 24hpi) Source: Table S1. Differential Gene Expression Analysis of Respiratory Virus Infections in Cell Lines, Related to Figure 1. log2(FC)<-2, padj<0.05.
96 genes: ADI1, AHCY, AKR1C4, ALDH1A1, ALDH3A2, AMBP, ANK1, ANXA13, ANXA2, APOH, ASB9, ATP6V0E2, BCAS1, BST1, C5, CDH17, CDK5, CENPM, CLTRN, CNFN, CNTN1, COL21A1, CROT, CYBA, DCDC1, DDC, DPYSL5, DSC3, EPHX1, ETFB, F2RL2, F5, FAM149A, FFAR4, FGFR3, FLRT2, GATM, GPC1, GPX2, GSTM4, HABP2, HADH, IGFBPL1, INSL4, KCNAB2, KCNJ16, KLHL4, KRT4, MAPRE2, MCM5, METRN, MXD4, NDUFA13, NDUFA2, NDUFB10, NDUFS7, NRXN3, OLFML2A, PBXIP1, PCDHA4, PDGFD, PDK2, PRDX1, PRPS1, PSAP, PSAT1, RAB26, RERG, RRM2, SCARA5, SEMA3E, SERPINH1, SERPINI1, SFRP4, SKP2, SLC25A10, SLC25A11, SLC40A1, SLC51B, SLCO2B1, SMPDL3B, SPP1, SVEP1, SWI5, TCTN3, TK1, TM7SF2, TMT1B, TNFSF15, TPD52L1, TPPP3, TRIM2, TSPAN7, TUBB4A, UCP2, WDR18

BLANCO_MELO_COVID19_SARS_COV_2_INFECTION_A594_ACE2_EXPRESSING_CELLS_RUXOLITINIB_DN
Genes down-regulated in SARS-CoV-2 infection with Ruxolitinib (ACE2 expressing A549 cells, MOI: 2, 24hpi) Source: Table S1. Differential Gene Expression Analysis of Respiratory Virus Infections in Cell Lines, Related to Figure 1. log2(FC)<-2, padj<0.05.
76 genes: CFI, NDUFA2, SPP1, AMBP, PDGFRL, EPHX1, SERPINI1, TK1, ETFB, GPX2, PHB1, C12orf57, APLP2, HABP2, C5, PSMB3, CLDN2, MSRB1, DDC, INSL4, CTSL, KRT4, ANGPT1, GATM, ADGRG2, OLFML3, PRDX1, HHAT, SERPINH1, FGG, CYP4F11, CCND3, ENPP1, RRM2, GBP1, RAB5IF, GCHFR, KCNAB2, SLC51B, SUSD2, CD38, CTSV, RBKS, AKR1B1, CTSD, IFITM2, PI3, G6PD, PBXIP1, UCP2, TRAPPC6A, TXN, SCIN, CES1, RBP4, ROMO1, PSAP, TM4SF20, ASB9, CYBA, RNASEH2A, AKR1B10, CRYAB, ISOC2, ALDH4A1, TF, ALDH1A1, TSPAN7, PSMB10, FGB, AHCY, DEGS2, NDUFS7, ADAM12, COL11A1, SCARA5

BLANCO_MELO_COVID19_SARS_COV_2_INFECTION_A594_ACE2_EXPRESSING_CELLS_RUXOLITINIB_UP
Genes up-regulated in SARS-CoV-2 infection with Ruxolitinib (ACE2 expressing A549 cells, MOI: 2, 24hpi) Source: Table S1. Differential Gene Expression Analysis of Respiratory Virus Infections in Cell Lines, Related to Figure 1. log2(FC)>2, padj<0.05.
484 genes: ABL2, ABTB2, ACTG1P20, ADAM20P1, ADAM32, ADAM8, ADIRF, ADM, ADM5, ADNP2, AEBP2, AEN, AGAP6, ALDH8A1, ALOXE3, ALPK3, ANKRD12, ANKRD33B, ANKRD49, AOC2, AOC3, APRG1, ARC, ARHGAP19, ARHGAP30, ARHGAP40, ARID3B, ARID4B, ARL14, ARL5B, ATF3, ATF4, ATP2A1, ATP6V1G2, AURKAP1, B3GALNT2, B3GNT5, BACH2, BCL10, BCL2A1, BCL3, BDKRB2, BHLHE41, BIRC2, BIRC3, BMF, BTG1, BTG2, C11orf91, C3orf38, CARD9, CARINH, CAVIN4, CCDC116, CCDC13, CCDC144BP, CCDC144CP, CCDC174, CCDC73, CCDC81, CCDC85A, CCL2, CCL20, CCNL1, CCNP, CCNT1, CCNT2, CCR6, CD200R1, CD83, CDK5R1, CDKL3, CDKN1B, CDKN2AIP, CELF1, CENPA, CEP85L, CFL1P1, CFP, CHASERR, CHD1-DT, CHD2, CHIC2, CHP1P2, CIART, CLEC4A, CLK4, CLUHP3, CNIH2, COL2A1, COLEC11, CREB5, CREBRF, CRTC2, CRY1, CSKMT, CSRNP1, CXCL1, CXCL2, CXCL3, CXCL8, CYLD, CYP27A1, DBP, DCAF4L1, DCHS1, DCP1A, DDIT3, DIRAS1, DNAH17, DNAH2, DNAJC27, DRD1, DUSP10, EBLN2, EFNA1, EFNA3, EGR1, ELL, EML2-AS1, ENSG00000284691, EPC1, EPM2AIP1, EREG, ESF1, ESR1, ESRRB, ETV3, EXPH5, FBXW7, FERMT3, FGF12, FGF18, FILIP1L, FLCN, FOS, FOSB, FOSL1, FOXC2, FOXN2, FRS2, FTH1P3, GADD45A, GAS2L3, GCNA, GDF15, GEM, GNRH1, GOLGA6C, GOLGA7B, GPCPD1, GPM6B, GPR3, GRHL1, GTF2B, GUCA1B, GZF1, H1-3, H2AC13, H2AC15, H2AC25, H2BC18, H2BC20P, H2BC21, H2BC6, H3C6, H4C5, H4C9, HAVCR2, HBP1, HCFC2, HDAC9, HES1, HIVEP1, HIVEP2, HLA-F, HLA-F-AS1, HNRNPU, HOXC10, HS3ST3B1, HSF2, HYCC2, HYMAI, ICAM5, IER2, IER3, IER5, IFFO1, IFNA22P, IFNB1, IKZF3, IKZF5, IL11, IL1A, IL20RB, ILF3-DT, INO80D, INTS6, IPCEF1, IRAK2, IRF1, IRF4, JUN, KCNAB3, KCNN1, KCNQ4, KDM6B, KDM7A, KDM7A-DT, KLF10, KLF11, KLF4, KLF6, KLF7, KLHL3, KLK14, KLKP1, KMT2E, KMT2E-AS1, KPNA5, KRTAP5-1, LAMTOR3, LCDR, LDHAL6B, LDLRAD4, LGALS9, LIF, LILRA6, LINC-PINT, LINC00115, LINC00472, LINC00926, LINC01089, LINC01881, LINC02995, LOX, LPA, LRP2BP, LSMEM1, LTB, MAFF, MAFG, MARCKS, MASP2, MB21D2, MBIP, MDM4, MED26, MED30, MEX3C, MIER1, MIER3, MIR221, MIR23AHG, MIR3685, MIR4453HG, MIR497HG, MIR5047, MIR561, MIR7-1, MKRN3, MPIG6B, MRNIP, MTSS1, MUC6, MXD1, MXD3, MYNN, MYSM1, N4BP2L2-IT2, N4BP3, NAV2, NBPF10, NECAP1, NEDD4L, NEURL3, NFIL3, NFKB1, NFKB2, NFKBIA, NFKBID, NFKBIE, NFKBIZ, NFYC-AS1, NGFR, NHLH1, NOCT, NOD2, NPC1L1, NPHS1, NPTX1, NR1D1, NR4A3, NRG4, NRIP1, NSRP1, NTNG2, OASL, ODC1, OTUD3, OVGP1, P2RX5-TAX1BP3, PAN3-AS1, PCF11, PCK1, PDGFB, PER1, PER2, PER3, PHF21B, PIGR, PIM1, PLD6, PLEKHG2, PLK1, PMS2P3, PNN, POU2F2, PPP1R10, PPP1R15A, PPP1R15B, PPP4R1L, PPP4R4, PPTC7, PRKXP1, PROM1, PROX1, PRR14, PRX, PSMD6-AS2, PTBP2, PTX3, PYGM, RAB2B, RAB30, RAB33B, RASSF5, RBAK, RBBP6, RBM39, RBM48, REL, RELB, RFPL3S, RIMOC1, RLIM, RNASEK, RNF6, RPS6KL1, RRN3P1, RSBN1, RSF1, SALL1, SCARNA15, SCG2, SCUBE2, SELE, SEMA4A, SENP7, SERPINA10, SERPINC1, SERTAD2, SERTAD3, SIM2, SIX4, SKIL, SLA, SLC16A14, SLC17A8, SLC26A3, SLC6A12, SLCO5A1, SMARCA4, SMNDC1, SNHG1, SNHG10, SNHG20, SNIP1, SNORA25, SNORA31, SNORA3A, SNORA3B, SNORA48, SNORA62, SNORA8, SNORD10, SNORD28, SNORD38B, SNORD50B, SOX9, SPMIP1, SPOCK2, SRFBP1, STON1, STX11, SUGT1P1, SUMO4, TAF1D, TAF7L, TANK, TBC1D15, TBC1D22B, TBX4, TET2, TET3, TEX29, THAP1, TIGD3, TIPARP, TLR10, TMCC2, TNF, TNFAIP3, TNFAIP8, TNFRSF10B-AS1, TNFRSF9, TRAF1, TSSK3, TTC21A, UBASH3A, UBXN7, USP43, USPL1, VAMP2, VXN, WRAP53, WTAP, ZBTB10, ZBTB20, ZBTB21, ZBTB43, ZBTB49, ZBTB6, ZC3H11D, ZC3H12A, ZC3H12B, ZC3H4, ZEB1-AS1, ZEB2, ZFP36, ZNF101, ZNF112, ZNF14, ZNF143, ZNF143-AS1, ZNF160, ZNF184, ZNF211, ZNF222, ZNF26, ZNF267, ZNF280B, ZNF296, ZNF300P1, ZNF317, ZNF34, ZNF432, ZNF436-AS1, ZNF44, ZNF484, ZNF543, ZNF554, ZNF555, ZNF557, ZNF567, ZNF614, ZNF615, ZNF624, ZNF627, ZNF639, ZNF669, ZNF674-AS1, ZNF764, ZNF77, ZNF776, ZNF778, ZNF799, ZNF8, ZNF805, ZNF821, ZNF830, ZNG1F, ZSCAN12P1, ZUP1

BLANCO_MELO_COVID19_SARS_COV_2_INFECTION_A594_ACE2_EXPRESSING_CELLS_UP
Genes up-regulated in SARS-CoV-2 infection (ACE2 expressing A549 cells, MOI: 2, 24hpi) Source: Table S1. Differential Gene Expression Analysis of Respiratory Virus Infections in Cell Lines, Related to Figure 1. log2(FC)>2, padj<0.05.
543 genes: CAVIN4, ARID3B, ZNF222, NOD2, HIVEP2, RBBP6, STAT2, CFL1P1, H2AC25, SNORA25, CELF1, CFP, WRAP53, NFKBIZ, SNORD10, OAS3, DDX60L, IER2, LIF, PRR14, CXCL2, ZBTB10, KLHL3, VDR, CCNT2, ZSCAN12P1, DBP, SNIP1, MYSM1, ZBTB17, ZNF57, NFKB1, ICAM5, UBXN7, MED26, GUCA1B, TICAM1, DIRAS1, F3, DLL1, PPP4R4, LAMP3, NFKBID, ADIRF, KDM7A, MXD1, SERTAD2, BTG2, SNHG20, ETV3, MKRN3, ZNF799, IFNL2, LINC00472, CEBPB, TANK, MED30, DACT1, IFNL3, CNTD1, USP43, BTN2A1, PNRC1, IKZF5, LINC01881, NTNG2, NR4A1, RIGI, ZNF300P1, MSC, CCL20, SNHG10, TCIM, HNRNPU, ZNF14, MEX3C, NRIP1, C2, MRNIP, SHOX2, FTH1P3, HERC5, GBP4, LINC00926, ZNF805, BCL3, ATF4, ALDH8A1, MIER1, SNORA3B, SRFBP1, CDKN2AIP, GAS2L3, ARL5B, NOCT, INTS6, PIGR, ROS1, ZNF436-AS1, IFITM1, IFNB1, TNF, CCDC81, RRN3P1, LOX, KLF11, CLEC4A, NFKBIA, NFYC-AS1, TRIM38, RBAK, PROX1, PHF21B, FBXW7, GMPR, ANKRD12, APOL6, LINC00115, ZNF764, BMF, RAPGEF4, PLD6, PSMB9, PNPT1, INHBA, COL2A1, DUSP10, NFKBIE, THAP9-AS1, GOLGA7B, CTDSP2, ARL14, FYB1, DNAJC27, IFIT5, SNHG1, IFNA22P, ZEB2, ZFP36L1, LAMTOR3, DCAF4L1, FRS2, ZNF554, RND1, ZNF821, RNF6, H2AC13, FGF12, IPCEF1, SALL1, NFE2L2, TGM2, PNN, HOXD11, NFIL3, KLF6, ZNF79, HLA-F, RBM39, CHIC2, SLCO5A1, TLK2, ALX3, TEX29, BBC3, CIART, DUSP1, SEMA7A, SP100, PARP12, SLA, USP18, IL20RB, ADAM8, SP110, ZNF8, H2BC18, HYMAI, ZNF432, CRTC2, MIR221, CCN4, ZNF143, EPSTI1, ZFP36, HCG27, SMCHD1, PSMB8-AS1, HDX, SERPINC1, MCTP1, C11orf91, RBM48, ENSG00000284691, CCDC144BP, FOXC2, ABL2, CHD1-DT, PPM1K, TIGD3, HOTAIRM1, NRG4, KDM6B, ZBTB6, H2BC21, SNORA31, NR4A3, CNIH2, EFNA1, CREB5, TIPARP, SPMIP1, ZNF292, LINC-PINT, DHX58, SUMO4, MPIG6B, AOC2, CCNT1, FBXO48, DDIT3, DUSP8, MIR4453HG, GTF2B, ZNF280B, ZNF555, NECAP1, CD274, PSMD6-AS2, LGALS9, IFITM3, ZNF267, THEMIS2, RASSF5, CHST2, CD200R1, TRIM21, CXCL1, ZNF101, SNORD50B, CSRNP1, ZNF484, NIPAL4, BCL2A1, AOC3, OTUD3, CENPA, AEN, GPR3, ZNF184, SELE, SOX9, PER1, PAXIP1-DT, BST2, ZEB1-AS1, MIR561, PARP10, UBASH3A, LCDR, CCR6, ZBTB43, DRD1, CD83, ACTG1P20, HES1, DYNLT2, MAFF, IL15RA, CCDC174, IRF7, CYP27A1, HS3ST3B1, HSH2D, PPM1E, VAMP2, RFPL3S, DNAH17, GZF1, KLKP1, INO80D, FOSL1, GEM, KPNA5, CCL2, TTC21A, NPC1L1, MB21D2, ZBTB20, POU2F2, PLEKHF2, MIR497HG, KDM7A-DT, BHLHE41, IER3, GADD45A, SPOCK2, FLT3LG, SLC17A8, DCHS1, HLA-F-AS1, IDO1, ZBTB21, ANKRD49, CYLD, WTAP, ZNF44, REL, CFLAR-AS1, SNAP25, CHASERR, RIMOC1, SERTAD3, ZNF830, CDK5R1, SOCS1, ATP6V1G2, DDX60, BATF2, CEP85L, PRX, PPP1R10, SKIL, N4BP3, LINC01619, SLC25A28, SCUBE2, MAFG, TNFRSF9, ARC, ODC1, GPBP1, TBC1D22B, USPL1, ALOXE3, IL6, ZNF296, PINLYP, TAF7L, LINC02603, NPTX1, FILIP1L, RUNX2, TRAF1, FOXN2, PRKXP1, SCARNA15, PPP4R2, CNOT4, TSSK3, FOS, ZC3H4, ADAM32, LDHAL6B, GCSAM, RSRC2, ZNG1F, EFNA3, TNFSF13B, GPM6B, RELB, ZNF547, SUGT1P1, SNAI1, CSKMT, NEDD4L, H4C9, CHD2, REC8, GDF15, BMP2, VXN, LSMEM1, CCDC13, ARHGAP40, EIF1B, ZNF627, ELL, OTUD1, KLRC2, PPP1R15A, PARP9, BCL10, CRY1, SUZ12P1, ZUP1, MIR23AHG, HCFC2, PPP1R15B, APOBEC3F, SERPINA10, EGR1, KLF4, NKX3-1, KMT2E-AS1, H4C5, CXCL3, KLK14, CMPK2, MYNN, RSF1, PYGM, RASSF8, CLK4, PDE4B, ZNF317, TWIST1, TBC1D15, IL22RA1, EPC1, MYOD1, SLC16A14, ATP2A1, NR1D1, GRHL1, PCK1, HBP1, PCF11, PLEKHA4, H2BC20P, PPTC7, THAP1, CARINH, ZNF654, MIR3685, SNORA8, PLSCR1, CLEC4E, DCP1A, ARID4B, GCNA, SMNDC1, PER2, IRAK2, RNASEK, PROM1, HES7, FOSB, AURKAP1, APRG1, BMPER, REM2, SIX4, BDKRB2, NFKB2, EML2-AS1, IFI44, CCL4, PIM1, HERC6, MIR7-1, LMO2, B3GNT5, XRN1, ZNFX1, ARHGAP19, IFFO1, ADAM20P1, NHLH1, ZNF143-AS1, MBIP, IRF1, LTB, GNRH1, ZNF136, RAB30, SHFL, SNORD38B, AGBL3, H2AC15, MLKL, NBPF10, KLF7, PLEKHG2, ADM5, SEMA4A, TRANK1, PPP4R1L, MXD3, CLUHP3, ZC3H12B, ZNF26, AEBP2, ZNF34, EREG, ESRRB, LINC01089, CCDC85A, ILF3-DT, ABTB2, PER3, PTGS2, IER5, GOLGA6C, FERMT3, PTX3, ZNF112, TET3, NLRC5, RASGRP3, NEURL3, CCDC73, MDM4, IKZF3, ZNF674-AS1, ARHGAP30, ZC3H11D, H3C6, MEIS1, BIRC3, ZNF77, CCDC144CP, BTC, NSRP1, IL11, NAV2, TNFAIP3, CXCL8, COLEC11, TAF1D, SLC6A12, HIVEP1, SMG1P3, SERPING1, ZNF567, ZC3H12A, P2RX5-TAX1BP3, ATF3, FLCN, KCNN1, OVGP1, RHEBL1, EPM2AIP1, C3orf38, CHP1P2, CCNL1, NPHS1, SOCS3, NT5C3A, CCDC116, ANXA2R-OT1, ZNF211, HDAC9
